Organism: Macaca mulatta
Source: Gene Ontology annotations
Aspect: molecular function
Evidence codes: IBA biological aspect of ancestor; IEA electronic annotation

Genes annotated directly (1):
- DBR1 (debranching RNA lariats 1): enables, IEA; IBA

GO term: RNA lariat debranching enzyme activity
Catalysis of the hydrolysis of branched RNA structures that contain vicinal 2'-5'- and 3'-5'-phosphodiester bonds at a branch point nucleotide.
Identifier: GO:0008419
Parent terms: is a RNA endonuclease activity producing 5'-phosphomonoesters, hydrolytic mechanism
